dbt
Homo sapiens, Harmonizome dataset GeneRIF Biological Term Annotations

dihydrolipoamide branched chain transacylase E2. The branched-chain alpha-keto acid dehydrogenase complex (BCKD) is an inner-mitochondrial enzyme complex involved in the breakdown of the branched-chain amino acids isoleucine, leucine, and valine. The BCKD complex is thought to be composed of a core of 24 transacylase (E2) subunits, and associated decarboxylase (E1), dehydrogenase (E3), and regulatory subunits. This gene encodes the transacylase (E2) subunit. Mutations in this gene result in maple syrup urine disease, type 2. Alternatively spliced transcript variants have been described, but their biological validity has not been determined. [provided by RefSeq, Jul 2008] (NCBI Entrez Gene Database, 1629)

Set type: biological term
Association: gene-biological term associations from literature-supported statements describing functions of genes
Measurement: association by literature curation

Genes (4):
BCKDHA BCKDHB CSNK1E DBT
